Organism: Rattus norvegicus
Source: Rat Genome Database Pathway Ontology annotations
Evidence codes: IEA electronic annotation

Genes annotated directly: IEA from KEGG (48):
- Ccl12 (C-C motif chemokine ligand 12)
- Cd36 (CD36 molecule)
- Cd36l1 (CD36 molecule like 1)
- Cd40 (CD40 molecule)
- Cd40lg (CD40 ligand)
- Cd81 (Cd81 molecule)
- Comp (cartilage oligomeric matrix protein)
- Csf3 (colony stimulating factor 3)
- Gypc (glycophorin C)
- Hba-a1 (hemoglobin alpha, adult chain 1)
- Hbb-b1 (hemoglobin, beta adult major chain)
- Hbb-bs (hemoglobin, beta adult s chain)
- Hgf (hepatocyte growth factor)
- Icam1 (intercellular adhesion molecule 1)
- Ifng (interferon gamma)
- Il10 (interleukin 10)
- Il12a (interleukin 12A)
- Il18 (interleukin 18)
- Il1b (interleukin 1 beta)
- Il6 (interleukin 6)
- Itgal (integrin subunit alpha L)
- Itgb2 (integrin subunit beta 2)
- Klrb1a (killer cell lectin like receptor subfamily B member 1A)
- Klrb1b (killer cell lectin-like receptor subfamily B member 1B)
- Klrb1f (killer cell lectin-like receptor subfamily B member 1F)
- Klrk1 (killer cell lectin like receptor K1)
- Lrp1 (LDL receptor related protein 1)
- Met (MET proto-oncogene, receptor tyrosine kinase)
- Myd88 (MYD88, innate immune signal transduction adaptor)
- Nkr-p1c (killer cell lectin-like receptor subfamily B member)
- Pecam1 (platelet and endothelial cell adhesion molecule 1)
- Sdc1 (syndecan 1)
- Sdc2 (syndecan 2)
- Sdc3 (syndecan 3)
- Sdc4 (syndecan 4)
- Sele (selectin E)
- Selp (selectin P)
- Tgfb1 (transforming growth factor, beta 1)
- Tgfb2 (transforming growth factor, beta 2)
- Tgfb3 (transforming growth factor, beta 3)
- Thbs1 (thrombospondin 1)
- Thbs2 (thrombospondin 2)
- Thbs4 (thrombospondin 4)
- Tlr2 (toll-like receptor 2)
- Tlr4 (toll-like receptor 4)
- Tlr9 (toll-like receptor 9)
- Tnf (tumor necrosis factor)
- Vcam1 (vascular cell adhesion molecule 1)

Pathway: malaria pathway
Several species of the protozoan parasite Plasmodium can infect humans and cause malaria. Severe malaria, which is primarily caused by Plasmodium falciparum, can lead to death and the fatalities are mostly children. Deregulated induction of cytokines appears to play a role in the infection.
Identifier: PW:0001051
Synonyms: malaria infection pathway; Plasmodium infection pathway
Parent terms: is a infectious disease pathway
